# MELK

Organism: Homo sapiens
Source: Harmonizome dataset Kinase Library Serine Threonine Kinome Atlas
Set type: kinase
Association: substrate-kinase associations from high-thorughput phosphoproteomics data
Measurement: protein phosphorylation by PSPA

maternal embryonic leucine zipper kinase.  (NCBI Entrez Gene Database, 9833)

Genes (100):
- SENP7 (SUMO specific peptidase 7)
- ZBTB44 (zinc finger and BTB domain containing 44)
- CASP9 (caspase 9)
- RUNDC3A (RUN domain containing 3A)
- MAP7D1 (MAP7 domain containing 1)
- ZDHHC5 (zDHHC palmitoyltransferase 5)
- ZNF462 (zinc finger protein 462)
- RAB18 (RAB18, member RAS oncogene family)
- LYST (lysosomal trafficking regulator)
- TP53RK (TP53 regulating kinase)
- LNX1 (ligand of numb-protein X 1)
- CABLES2 (Cdk5 and Abl enzyme substrate 2)
- ARHGEF17 (Rho guanine nucleotide exchange factor 17)
- PDE3B (phosphodiesterase 3B)
- PRDM2 (PR/SET domain 2)
- TBC1D4 (TBC1 domain family member 4)
- DDX20 (DEAD-box helicase 20)
- UBE2O (ubiquitin conjugating enzyme E2 O)
- KIF23 (kinesin family member 23)
- ISCU (iron-sulfur cluster assembly enzyme)
- USP13 (ubiquitin specific peptidase 13)
- SH3RF1 (SH3 domain containing ring finger 1)
- TRA2A (transformer 2 alpha homolog)
- PPP1R8 (protein phosphatase 1 regulatory subunit 8)
- TRIM17 (tripartite motif containing 17)
- TOR4A (torsin family 4 member A)
- PBRM1 (polybromo 1)
- SLC18B1 (solute carrier family 18 member B1)
- CDC42BPA (CDC42 binding protein kinase alpha)
- PELI1 (pellino E3 ubiquitin protein ligase 1)
- DUSP9 (dual specificity phosphatase 9)
- DUSP7 (dual specificity phosphatase 7)
- NADK (NAD kinase)
- CEP170B (centrosomal protein 170B)
- CTDSPL2 (CTD small phosphatase like 2)
- TKFC (triokinase and FMN cyclase)
- ARHGAP19 (Rho GTPase activating protein 19)
- SELENON (selenoprotein N)
- TCF20 (transcription factor 20)
- TERF2IP (TERF2 interacting protein)
- NFE2L2 (NFE2 like bZIP transcription factor 2)
- ARAP2 (ArfGAP with RhoGAP domain, ankyrin repeat and PH domain 2)
- SRSF2 (serine and arginine rich splicing factor 2)
- PIGB (phosphatidylinositol glycan anchor biosynthesis class B)
- TMEM9B (TMEM9 domain family member B)
- CERT1 (ceramide transporter 1)
- MAPKAP1 (MAPK associated protein 1)
- NAV1 (neuron navigator 1)
- CFTR (CF transmembrane conductance regulator)
- PI4KA (phosphatidylinositol 4-kinase alpha)
- CAMKK1 (calcium/calmodulin dependent protein kinase kinase 1)
- PRKD3 (protein kinase D3)
- RARA (retinoic acid receptor alpha)
- GABRB1 (gamma-aminobutyric acid type A receptor subunit beta1)
- GABRB3 (gamma-aminobutyric acid type A receptor subunit beta3)
- RGS18 (regulator of G protein signaling 18)
- ZC3H13 (zinc finger CCCH-type containing 13)
- NOP2 (NOP2 nucleolar protein)
- APC (APC regulator of Wnt signaling pathway)
- SRRM2 (serine/arginine repetitive matrix 2)
- ARHGAP22 (Rho GTPase activating protein 22)
- PRKD2 (protein kinase D2)
- PRKD1 (protein kinase D1)
- RIMS3 (regulating synaptic membrane exocytosis 3)
- RIN2 (Ras and Rab interactor 2)
- TRAPPC14 (trafficking protein particle complex subunit 14)
- RAPGEF2 (Rap guanine nucleotide exchange factor 2)
- PYGO2 (pygopus family PHD finger 2)
- CDCA2 (cell division cycle associated 2)
- BMPER (BMP binding endothelial regulator)
- CHERP (calcium homeostasis endoplasmic reticulum protein)
- APBB2 (amyloid beta precursor protein binding family B member 2)
- PFKM (phosphofructokinase, muscle)
- PRM2 (protamine 2)
- RAP1B (RAP1B, member of RAS oncogene family)
- RAP1A (RAP1A, member of RAS oncogene family)
- PPP1R12A (protein phosphatase 1 regulatory subunit 12A)
- GPR174 (G protein-coupled receptor 174)
- MAP4K1 (mitogen-activated protein kinase kinase kinase kinase 1)
- GIT2 (GIT ArfGAP 2)
- SUCO (SUN domain containing ossification factor)
- GRM7 (glutamate metabotropic receptor 7)
- TWIST1 (twist family bHLH transcription factor 1)
- SETD2 (SET domain containing 2, histone lysine methyltransferase)
- DGKZ (diacylglycerol kinase zeta)
- SSH3 (slingshot protein phosphatase 3)
- CDC27 (cell division cycle 27)
- PPP1R3G (protein phosphatase 1 regulatory subunit 3G)
- KCNH2 (potassium voltage-gated channel subfamily H member 2)
- TFAP2A (transcription factor AP-2 alpha)
- MORC3 (MORC family CW-type zinc finger 3)
- REV3L (REV3 like, DNA directed polymerase zeta catalytic subunit)
- CCDC88B (coiled-coil and HOOK domain protein 88B)
- PRAM1 (PML-RARA regulated adaptor molecule 1)
- INCENP (inner centromere protein)
- SF1 (splicing factor 1)
- KCNJ16 (potassium inwardly rectifying channel subfamily J member 16)
- NCAPH (non-SMC condensin I complex subunit H)
- TRPM2 (transient receptor potential cation channel subfamily M member 2)
- NET1 (neuroepithelial cell transforming 1)
